decreased cardiac output
Mus musculus, Mouse Genome Informatics, Mammalian Phenotype annotations of single-gene genotypes

reduction in the blood volume pumped by each ventricle per minute

Identifier: MP:0003393
Synonyms: reduced cardiac output
Parent terms: is a abnormal cardiac output

Genes whose perturbation gives this phenotype (35):
- Nrg1 (neuregulin 1): Nrg1<tm1Leth>/Nrg1<tm1Leth> PMID:8643489
- Lrig3 (leucine-rich repeats and immunoglobulin-like domains 3): Lrig3<tm1.1Hhed>/Lrig3<tm1.1Hhed> PMID:27009049
- Sdc2 (syndecan 2): Sdc2<tm1b(KOMP)Wtsi>/Sdc2<tm1b(KOMP)Wtsi>
- Ppp1r13l (protein phosphatase 1, regulatory subunit 13 like): Ppp1r13l<tm1.1Xlu>/Ppp1r13l<tm1.1Xlu> PMID:25691752
- Aars1 (alanyl-tRNA synthetase 1): Aars1<sti>/Aars1<tm1Slac> PMID:25422440
- Idua (iduronidase, alpha-L): Idua<tm1Efn>/Idua<tm1Efn> PMID:15979918
- Gjc1 (gap junction protein, gamma 1): Gjc1<tm2.1Kni>/Gjc1<tm2.1Kni> PMID:14681043
- Tnf (tumor necrosis factor): Tnf<tm2Gkl>/Tnf<+> PMID:29618659
- Alpk3 (alpha-kinase 3): Alpk3<Gt(OST149512)Lex>/Alpk3<Gt(OST149512)Lex> PMID:21441111
- Arsb (arylsulfatase B): Arsb<tm1Cptr>/Arsb<tm1Cptr> PMID:12904606
- Mapk1 (mitogen-activated protein kinase 1): Mapk1<tm1Melo>/Mapk1<+> PMID:15096454
- Synm (synemin, intermediate filament protein): Synm<tm1.1(KOMP)Vlcg>/Synm<tm1.1(KOMP)Vlcg> PMID:29247678
- Ddah1 (dimethylarginine dimethylaminohydrolase 1): Ddah1<tm1Pval>/Ddah1<+> PMID:17273169
- Mdc1 (mediator of DNA damage checkpoint 1): Mdc1<em1(IMPC)Bay>/Mdc1<em1(IMPC)Bay>
- Ap4e1 (adaptor-related protein complex AP-4, epsilon 1): Ap4e1<tm1b(KOMP)Wtsi>/Ap4e1<tm1b(KOMP)Wtsi>
- Ppargc1a (peroxisome proliferative activated receptor, gamma, coactivator 1 alpha): Ppargc1a<tm1Dpk>/Ppargc1a<tm1Dpk> PMID:15760270
- Prkg1 (protein kinase, cGMP-dependent, type I): Prkg1<tm1.1Arte>/Prkg1<tm1.1Arte> PMID:22245782
- Nr1d1 (nuclear receptor subfamily 1, group D, member 1): Nr1d1<tm1(KOMP)Vlcg>/Nr1d1<tm1(KOMP)Vlcg>
- Zdhhc16 (zinc finger, DHHC domain containing 16): Zdhhc16<tm1Goff>/Zdhhc16<tm1Goff> PMID:26644582
- Tph1 (tryptophan hydroxylase 1): Tph1<tm1Mlt>/Tph1<tm1Mlt> PMID:14597720
- Col11a2 (collagen, type XI, alpha 2): Col11a2<tm1b(KOMP)Wtsi>/Col11a2<+>
- Cela2a (chymotrypsin-like elastase family, member 2A): Cela2a<tm1Bdr>/Cela2a<tm1Bdr> PMID:28386233
- Platr4 (pluripotency associated transcript 4): Platr4<em#Dlsp>/Platr4<em#Dlsp> PMID:36347239
- Mrgprd (MAS-related GPR, member D): Mrgprd<tm5Mjz>/Mrgprd<tm5Mjz> PMID:30339496
- Golt1b (golgi transport 1B): Golt1b<tm1b(EUCOMM)Wtsi>/Golt1b<tm1b(EUCOMM)Wtsi>
- Klk1 (kallikrein 1): Klk1<tm1Pmtn>/Klk1<tm1Pmtn> PMID:11226291
- Xrcc5 (X-ray repair complementing 5): Xrcc5<em1(IMPC)Ccpcz>/Xrcc5<em1(IMPC)Ccpcz>
- Nppa (natriuretic peptide type A): Nppa<tm1Unc>/Nppa<tm1Unc> PMID:10100923
- Myh6 (myosin, heavy polypeptide 6, cardiac muscle, alpha): Myh6<tm1Jse>/Myh6<+> PMID:8614836
- Rxra (retinoid X receptor alpha): Rxra<tm1Rev>/Rxra<tm1Rev> PMID:7638202
- Dmd (dystrophin, muscular dystrophy): Dmd<mdx>/Dmd<mdx> PMID:26566673
- Asxl3 (ASXL transcriptional regulator 3): Asxl3<tm1.1(ASXL3*P723R)Clia>/Asxl3<tm2.1(ASXL3*P1817A)Clia> PMID:32696347
- Hcn1 (hyperpolarization activated cyclic nucleotide gated potassium channel 1): Hcn1<tm2Kndl>/Hcn1<tm2Kndl> PMID:24218458
- Pdlim3 (PDZ and LIM domain 3): Pdlim3<tm1Krc>/Pdlim3<tm1Krc> PMID:11329061
- Lepr (leptin receptor): Lepr<db>/Lepr<db> PMID:12540618
